absent mature B cells
Rattus norvegicus, Rat Genome Database, Mammalian Phenotype annotations

absence of the mature form of a B cell, a type of lymphocyte whose defining characteristic is the expression of an immunoglobulin complex

Identifier: MP:0008212
Synonyms: absent mature B lymphocyte; absent mature B-cell; absent mature B-lymphocyte
Parent terms: is a decreased mature B cell number

Genes whose perturbation gives this phenotype (1):
- Rag2 (recombination activating 2): PMID:30206106
